DisGeNET Gene-Disease Associations
Organism: Homo sapiens
Source: Harmonizome
Gene-disease associations sourced from curated repositories, GWAS catalogues, animal models and the scientific literature

Paraneoplastic Opsoclonus-Myoclonus Ataxia: CEBPD, NOVA1, NOVA2, POMC
Carcinoma Of Base Of Tongue: SMUG1
Psychosexual Dysfunction: ADAMTS19, MDGA2, PRKD1
Lateral Meningocele: NOTCH3
Nevoid Basal Cell Carcinoma Syndrome Associated Medulloblastoma: PTCH1
Trisomy 22: CHDH, FLT3, KIT, MYH11, PML
Chorioretinal Degeneration: ADAMTS18, CHM, DPP6, POU3F4, RP2
Gonadal Hypoplasia: BMP15, ERCC6, MYRF
Brittle Bone Disorder: COL1A1
Metatropic Dwarfism: TRPV4
Myotubular Myopathy With Abnormal Genital Development: MAMLD1, MTM1
Tibia, Hypoplasia Of, With Polydactyly: LMBR1
Temple-Baraitser Syndrome: KCNH1
Ochronotic Arthropathy: HGD
Fatal Infectious Mononucleosis: SH2D1A
Left Ventricular Thrombus: BEST1, DMD, F10
Chronic Allergic Conjunctivitis: IL33
Native American Myopathy: G6PD, NINJ1, PPARGC1A, RYR1, SIRT1, STAC3
  Native American myopathy (NAM) is a neuromuscular disorder characterized by weakness, arthrogryposis, kyphoscoliosis, short stature, cleft palate, ptosis and susceptibility to malignant hyperthermia during anesthesia. (Orphanet Rare Disease Ontology, Orphanet_168572)
Acroangiodermatitis Of Skin: PROC
Aplasia/Hypoplasia Of The Thymus: AK2, ANTXR2, ATM, CHD7, SEMA3E, TBX1
  Absence or underdevelopment of the thymus. (Human Phenotype Ontology, HP_0010515)
Hypertelorism: IRX5
  Interpupillary distance more than 2 SD above the mean (alternatively, the appearance of an increased interpupillary distance or widely spaced eyes). (Human Phenotype Ontology, HP_0000316)
Recurrent Hemophagocytic Lymphohistiocytosis: BTK, XIAP
Gsd Iv, Classic Hepatic: GBE1
Bpes With Ovarian Failure: FOXL2
Mitochondrial Myopathy With Lactic Acidosis: PNPLA8
Increased Oxygen Demand: ACAD8
Metacarpal 4-5 Fusion: FGF16
Surface Dyslexia: DCDC2
Dentin Bridge: GLB1, SETD2, SLC2A2, SLC2A4, SOST
Glandular Odontogenic Cyst: CRTC1, MAML2, PDPN, PTCH1
